GO term: synaptic signaling
Species: Homo sapiens
Database: Gene Ontology annotations
Description: Cell-cell signaling to, from or within a synapse.
Identifier: GO:0099536
Parent terms: is a cell-cell signaling
Child terms with annotated genes: postsynaptic signal transduction (51); synaptic signaling by nitric oxide (2); trans-synaptic signaling (379); synaptic signaling via neuropeptide (8); signal release from synapse (73)
Aspect: biological process
Further genes annotated only to more specific terms: 406
Evidence codes: IBA biological aspect of ancestor; IEA electronic annotation; ISS sequence or structural similarity; NAS non-traceable author statement

Genes annotated directly (11):
- AGRN (agrin): involved in, IEA
- CALB2 (calbindin 2): involved in, ISS; IEA
- DAG1 (dystroglycan 1): involved in, NAS PMID:19899002
- DMD (dystrophin): involved in, NAS PMID:19899002
- DTNB (dystrobrevin beta): involved in, NAS PMID:19899002
- GRM1 (glutamate metabotropic receptor 1): involved in, IEA
- RAB3GAP2 (RAB3 GTPase activating non-catalytic protein subunit 2): involved in, IBA
- SGCE (sarcoglycan epsilon): involved in, NAS PMID:19899002
- SGCZ (sarcoglycan zeta): involved in, NAS PMID:19899002
- SNTA1 (syntrophin alpha 1): involved in, NAS PMID:19899002
- SNTG1 (syntrophin gamma 1): involved in, NAS PMID:19899002

Complexes and other annotated entities (1):
- Dystrophin glycoprotein complex, CNS variant: involved in, NAS PMID:19899002
